# glycerophospholipid biosynthetic process

Organism: Gallus gallus
Source: Gene Ontology annotations
Aspect: biological process
Evidence codes: IBA biological aspect of ancestor; IEA electronic annotation

The chemical reactions and pathways resulting in the formation of glycerophospholipids, any derivative of glycerophosphate that contains at least one O-acyl, O-alkyl, or O-alkenyl group attached to the glycerol residue.

Genes annotated directly (3):
- FAR1 (fatty acyl-CoA reductase 1): involved in, IEA
- HDHD5 (haloacid dehalogenase like hydrolase domain containing 5): involved in, IBA
- HDHD5L (haloacid dehalogenase like hydrolase domain containing 5 like): involved in, IBA

Further genes annotated to more specific terms (112):
PIGZ, PIGC, PI4KA, PIGY, PIGG, PIGH, PIK3CD, ABHD8, PGAP4, INPP4A, IMPA1, DGKI, PIP5K1B, PGAP2, PISD, CWH43, PGS1, DGKB, PIK3C2G, PIK3CA, AGPAT2, SELENOI, FIG4, CHKA, PITPNM2,
SLC30A5, PRR29, GPAM, DGKD, PCYT1B, UVRAG, GPAT4, PCYT2, EFR3B, PGAP3, PIGX, GPAT3, AGPAT1, PTPMT1, INPP4B, PI4K2A, PIGM, PIGB, LCAT, ATM, FAM126A, CHPT1, PIGP, PIK3C3, CEPT1,
PTDSS1, DGKG, GPAT2, VAC14, ABHD4, DPM1, PIK3CB, CDS2, TTC7A, IP6K1, MTMR3, ITPKA, CRLS1, PIGV, PIGL, PIGN, PIGU, PCYT1A, IP6K2, PI4K2B, DGKK, DGKA, ITPKC, PIGO, LIPH,
PTDSS2, PIP4K2A, ATG14, PLA2G4A, PIGF, PIP5K1A, TAMM41, BECN1, MTMR4, PLD1, IMPA2, ETNK2, PIGW, PI4KB, DGKQ, PEMT, PIK3C2A, ARV1, SELENOI2, MPPE1, LPCAT3, LIPI, PIK3R4, APOA1, PIK3CG,
DGKZ, IP6K3, ETNK1, PIGQ, SMG1, CDS1, PIP4K2C, LCLAT1, PIGA, DGKH, PIK3C2B, DGKE

Identifier: GO:0046474
Synonyms: glycerophospholipid anabolism; glycerophospholipid biosynthesis; glycerophospholipid formation; glycerophospholipid synthesis; phosphoglyceride biosynthesis; phosphoglyceride biosynthetic process
Parent terms: is a glycerophospholipid metabolic process; is a phospholipid biosynthetic process; is a glycerolipid biosynthetic process
Child terms with annotated genes: GPI anchor biosynthetic process (26); phosphatidylethanolamine biosynthetic process (8); phosphatidic acid biosynthetic process (19); phosphatidylglycerol biosynthetic process (5); phosphatidylcholine biosynthetic process (10); phosphatidylserine biosynthetic process (2); phosphatidylinositol biosynthetic process (6); platelet activating factor biosynthetic process (1); CDP-diacylglycerol biosynthetic process (6); phosphatidylinositol phosphate biosynthetic process (36)
